MP_ABNORMAL_TYPE_II_SPIRAL_LIGAMENT_FIBROCYTES
Mus musculus, MSigDB 2026.2.Mm, Mammalian Phenotype Ontology

any structural anomaly of type II spiral ligament fibrocytes found in the suprastrial zone and the central area of the spiral ligament beneath the spiral prominence

Exact source: MP:0004294

Members (6):
Ldhb, Otos, Pou3f4, Slc12a2, Slc26a4, Slc4a7
